Top 500 down genes for SARS-CoV-2 infection in Rhesus macaques at Group 2 dose in Bronchoalveolar Lavage at 2 DPI from GSE156701
Homo sapiens, Enrichr library COVID-19 Related Gene Sets 2021

Study: GSE156701
Set type: gene sets from coronavirus studies: infection signatures, host interactors and screen hits
Resource: https://maayanlab.cloud/covid19/

Genes (425):
ANP32A BEX5 ABHD14A TMEM190 BMP4 DNAJB13 KLHDC9 QPRT ZC2HC1A PLTP DPY30 OTUD7B SPSB2 MAP3K19 DYNLRB2 TMEM256 SEC62 TSPYL2 PRSS41 HAGHL MAPK10 TSHZ2 SCGB2A1 CALY MEGF6
MORC4 PNISR XPA ALDH3B2 PIWIL2 CST6 INHBA SLC6A16 PDE6B MXD4 NPHP1 CFAP210 TTC36 DNAH12 CES1 DNLZ LUC7L ENTREP1 HINT2 SPAG16 FAM177A1 CEACAM7 FAM228B FAM81B BDKRB2
CYB5A CACNA2D3 COPZ2 LEKR1 CCDC33 RSPH1 AKAP9 MAB21L1 DEPTOR SPINK8 RHCG CCDC34 LRRIQ1 IL13RA2 PSIP1 FAM184A ZNF749 MAP1LC3A DNAH11 EPHB6 S100A13 PXMP2 SOX2 SPSB3 RSPH10B
CDH1 MNS1 TMEM40 CFAP144 RIBC2 MORN2 IMMP1L PKIG TCEA2 IFT25 FBXO15 KAZN CRCT1 PPP1R42 PGBD1 GSTA3 DNAH10 ANKRD35 TPRN HPGDS WFDC3 SCG3 NUCB2 RP1 MACROD1
SLFN11 CEP89 GSTK1 ARL13B FAM3B NME3 ECI2 GTF2H5 NEK10 CCL15 NEK1 PPP1R9A FCER1A UPF3B CCDC171 DYDC2 RNPC3 ZBED11 MORN1 YPEL3 SH3BGR SLC9A4 HBEGF LRRC71 ACTN3
PRDX2 RAMP1 PACRG CAPN12 TRAPPC6A BMX CYYR1 LCA5 KLHL32 WFIKKN1 IFI27L2 LIN7B DISP1 TPPP3 ARL6IP4 CLDN3 ODF2L FCAMR AMY2B ASB9 HIGD2A GMNC SCEL ANKRD26 STMND1
CELF4 DPM3 SAT2 NCALD PROC CD164L2 HSBP1L1 CA2 DPCD ECI1 ANTXR1 COA5 ZBBX MEIS2 BFSP1 SEC14L3 KLF12 ABCA4 ZMAT1 SPNS3 ARHGEF37 LTBP1 TPGS1 ACADL CCDC146
RNASE2 EFHB NDRG2 ANG CRIP1 FAM161A CHST9 PRSS21 TOMM7 BTBD16 PABPC3 GP1BB CETN3 PIP CHD6 PFDN5 LIPH ABCA10 TEX9 IFT27 RYR2 CLDN8 OXT IL17RE HSD11B1L
MAGIX CLGN MRPL36 MLLT3 SPATS1 MAGI1 MRPL33 CCDC178 ISL1 MORN5 RIIAD1 ZNF688 ADAMTS2 NDUFB6 ANK3 SCG5 NME5 TLL2 FANK1 MRPS33 NDUFC2 CCDC148 IFT81 DRC8 FMO2
DNAH9 MRPS21 AK9 MATN2 MPST CNFN FBXO16 PAPPA2 DYDC1 OFD1 FMN1 ARHGEF12 RAB17 SPATA17 PLEKHS1 CETN2 PTGS1 MSRB2 TMEM107 CCBE1 SNPH PTTG1IP ARL3 POLR2I MORN3
FXYD3 DBP SORCS1 HOXB6 SDR16C5 SCGB1D4 CCDC160 CCKBR CCDC122 HSD17B8 RSPH4A EPCAM CDKN2C MYLK CD1B CAPSL GCC2 UQCR10 TSTD1 HLTF CNGA1 BMPR1B GCHFR CMTM7 CXXC4
NKAP CLEC4E NSMCE1 CLIC6 BCO2 WDR54 ENKUR CMC4 IFT74 EFCAB11 ABCB11 PLAG1 DNAH7 DRC11 TSGA10 RASL11A TFF3 AK7 ITM2A CCDC39 CISD1 KIF21A DYNC2H1 FABP4 AGBL4
ANKRD37 MGMT MYL11 RNASEH2A CALML4 SESN3 BAD TCEAL4 PIH1D2 SAMD15 AVP GNG7 PTPRZ1 SEMA3D SCUBE3 MYADML2 VMO1 CYP4B1 DNAH5 CLHC1 ZNF229 ELMOD3 DNAH6 PBX1 NFIB
SERF2 NR2F2 PTPRT COX6A2 CCDC30 OVOL2 AIG1 TMEM160 DZIP3 TMEM52 RASSF9 SCAND1 FBXW10 TMC5 LUC7L3 CPA3 CABYR AKAP14 PIK3R3 FAM229B ACYP1 AGR3 CHCHD5 LRRC36 TST
CTSF COL16A1 DRC12 CIB3 PON1 VAMP8 WDR86 FILIP1 CDKL2 MSI2 ACSF2 RGS13 PIR SPEF2 CTNNAL1 MAP9 NDUFA7 FCRL6 ZGLP1 SOD1 CNTRL SERP2 FBP1 CD1E DUOX1
TMEM91 GDPD3 SLC51A ZDHHC11 CENPM LRRC49 TMEM255B PIN4 UACA ZSCAN1 CSPP1 METRN UNC5C ARHGEF9 LRRC43 PLCB4 PDLIM1 BCAS1 ZFTRAF1 UBL5 SPAG17 MB ABCA5 MEIG1 LCA5L
GSTP1 TCEAL2 NBEA MOK FIS1 EDNRA DPRX EMC4 CSRP2 KCTD15 SPA17 HMGN5 CCDC181 UBN2 CAPN9 WDR93 CEP290 CCDC68 NDUFA6 UPF3A GRIP2 BIK AHI1 ERBB4 ACE2
